Organism: Mus musculus
Source: Gene Ontology annotations
Aspect: biological process
Evidence codes: IDA direct assay; IEA electronic annotation; IMP mutant phenotype; ISO sequence orthology; ISS sequence or structural similarity

Genes annotated directly (15):
- Tnf (tumor necrosis factor): acts upstream of or within, ISO | involved in, IEA; ISO
- Hyal2 (hyaluronoglucosaminidase 2): involved in, IEA; ISO; ISS PMID:19443707
- Wnt5a (WNT family member 5A): involved in, IDA PMID:18174455
- Tlr2 (toll-like receptor 2): acts upstream of, ISO | involved in, ISO
- Chi3l1 (chitinase 3 like 1): involved in, IDA PMID:21546314
- Tlr9 (toll-like receptor 9): acts upstream of, ISO | involved in, IEA; ISO
- Rela (Rela proto-oncogene, NFKB subunit): acts upstream of, ISO | involved in, ISO
- Zfp580 (zinc finger protein 580): involved in, ISS; ISO
- Fcna (ficolin A): involved in, ISS
- Tirap (toll-interleukin 1 receptor (TIR) domain-containing adaptor protein): involved in, IMP PMID:16301656; ISO
- Park7 (Parkinson disease (autosomal recessive, early onset) 7): acts upstream of, ISO
- Fcnb (ficolin B): involved in, IEA
- F3 (coagulation factor III, tissue factor): acts upstream of or within, ISO
- Tlr3 (toll-like receptor 3): acts upstream of, ISO
- Tlr5 (toll-like receptor 5): acts upstream of, ISO

Genes annotated directly: involved in, ISS; IEA; ISO (15):
- Rab1a (RAB1A, member RAS oncogene family)
- Apoa2 (apolipoprotein A-II)
- Duox1 (dual oxidase 1)
- Bcl10 (B cell leukemia/lymphoma 10)
- Adipoq (adiponectin, C1Q and collagen domain containing)
- Nlrp10 (NLR family, pyrin domain containing 10)
- Ffar2 (free fatty acid receptor 2)
- F2rl1 (F2R like trypsin receptor 1)
- Tlr8 (toll-like receptor 8)
- Tlr7 (toll-like receptor 7)
- Nod1 (nucleotide-binding oligomerization domain containing 1)
- Lep (leptin)
- Nos2 (nitric oxide synthase 2, inducible)
- Prkd2 (protein kinase D2)
- F2r (coagulation factor II thrombin receptor)

Genes annotated directly: involved in, ISO (38):
Defa1, Defa7, Ptger4, Defa5, Hspa1b, Defa40, Defa8, Defa9, Stat3, Nod2, Serpine1, Mavs, Il6, Cd244a, Defa14, Defa25, Defa11, Defa13, Il18, Defa17, Camp, Defa10, Defa31, Defa26, Defa27,
Lamtor5, Defa28, Defa2, Defa24, Defa3, Defa34, Hspa1a, Defa23, Defa30, Calca, Defa16, Clec7a, Defa15

Genes annotated directly: involved in, IEA; ISO (20):
- Cd74 (CD74 antigen (invariant polypeptide of major histocompatibility complex, class II antigen-associated))
- Syk (spleen tyrosine kinase)
- Cd14 (CD14 antigen)
- Il1b (interleukin 1 beta)
- Tlr1 (toll-like receptor 1)
- Ripk1 (receptor (TNFRSF)-interacting serine-threonine kinase 1)
- Lbp (lipopolysaccharide binding protein)
- Elane (elastase, neutrophil expressed)
- Afap1l2 (actin filament associated protein 1-like 2)
- Il17d (interleukin 17D)
- Ddit3 (DNA-damage inducible transcript 3)
- Prg3 (proteoglycan 3)
- Hmgb1 (high mobility group box 1)
- Fadd (Fas associated via death domain)
- Pycard (PYD and CARD domain containing)
- Tlr4 (toll-like receptor 4)
- Cd2 (CD2 antigen)
- Rigi (RNA sensor RIG-I)
- Gdf2 (growth differentiation factor 2)
- Myd88 (myeloid differentiation primary response gene 88)

GO term: positive regulation of interleukin-8 production
Any process that activates or increases the frequency, rate, or extent of interleukin-8 production.
Identifier: GO:0032757
Synonyms: positive regulation of IL-8 production; up regulation of interleukin-8 production; up-regulation of interleukin-8 production; upregulation of interleukin-8 production
Parent terms: is a positive regulation of cytokine production; is a regulation of interleukin-8 production
Regulates: positively regulates interleukin-8 production
